# Pycnodysostosis ORPHA:763

Organism: Homo sapiens
Source: Enrichr library Orphanet Augmented 2021
Set type: genes associated with a disease
Resource: http://www.orphadata.org/

Genes (101):
- TMEM119 (transmembrane protein 119)
- FMOD (fibromodulin)
- ADAM33 (ADAM metallopeptidase domain 33)
- COL15A1 (collagen type XV alpha 1 chain)
- LTBP2 (latent transforming growth factor beta binding protein 2)
- ACTA2 (actin alpha 2, smooth muscle)
- PDGFRA (platelet derived growth factor receptor alpha)
- OLFML1 (olfactomedin like 1)
- PCOLCE (procollagen C-endopeptidase enhancer)
- MMP3 (matrix metallopeptidase 3)
- AEBP1 (AE binding protein 1)
- TIMP2 (TIMP metallopeptidase inhibitor 2)
- ECM1 (extracellular matrix protein 1)
- SOD3 (superoxide dismutase 3)
- CLEC3B (C-type lectin domain family 3 member B)
- GSN (gelsolin)
- SSC5D (scavenger receptor cysteine rich family member with 5 domains)
- MXRA5 (matrix remodeling associated 5)
- BGN (biglycan)
- ABI3BP (ABI family member 3 binding protein)
- C1orf54 (chromosome 1 open reading frame 54)
- MFAP4 (microfibril associated protein 4)
- SGCD (sarcoglycan delta)
- COL6A3 (collagen type VI alpha 3 chain)
- OLFML3 (olfactomedin like 3)
- MRGPRF (MAS related GPR family member F)
- FBLN2 (fibulin 2)
- TAGLN (transgelin)
- CILP (cartilage intermediate layer protein)
- CTHRC1 (collagen triple helix repeat containing 1)
- THBS2 (thrombospondin 2)
- CPQ (carboxypeptidase Q)
- PDGFRB (platelet derived growth factor receptor beta)
- LRRC32 (leucine rich repeat containing 32)
- FNDC1 (fibronectin type III domain containing 1)
- COL3A1 (collagen type III alpha 1 chain)
- THBS3 (thrombospondin 3)
- ADAMTS5 (ADAM metallopeptidase with thrombospondin type 1 motif 5)
- PDCD1LG2 (programmed cell death 1 ligand 2)
- OLFML2B (olfactomedin like 2B)
- MEDAG (mesenteric estrogen dependent adipogenesis)
- CD248 (CD248 molecule)
- ADAMTS2 (ADAM metallopeptidase with thrombospondin type 1 motif 2)
- HTRA3 (HtrA serine peptidase 3)
- C1R (complement C1r)
- COL5A3 (collagen type V alpha 3 chain)
- ITGBL1 (integrin subunit beta like 1)
- CXCL12 (C-X-C motif chemokine ligand 12)
- CTSO (cathepsin O)
- TGFBI (transforming growth factor beta induced)
- POSTN (periostin)
- ISLR (immunoglobulin superfamily containing leucine rich repeat)
- DDR2 (discoidin domain receptor tyrosine kinase 2)
- PRRX1 (paired related homeobox 1)
- COPZ2 (coat protein complex I subunit zeta 2)
- LRRC15 (leucine rich repeat containing 15)
- CCL13 (C-C motif chemokine ligand 13)
- SERPINF1 (serpin family F member 1)
- STAT2 (signal transducer and activator of transcription 2)
- COL1A2 (collagen type I alpha 2 chain)
- MMP2 (matrix metallopeptidase 2)
- LRP1 (LDL receptor related protein 1)
- RCN3 (reticulocalbin 3)
- ADGRA2 (adhesion G protein-coupled receptor A2)
- ADGRL4 (adhesion G protein-coupled receptor L4)
- MMP19 (matrix metallopeptidase 19)
- H6PD (hexose-6-phosphate dehydrogenase/glucose 1-dehydrogenase)
- LAPTM4A (lysosomal protein transmembrane 4 alpha)
- CYGB (cytoglobin)
- CCN4 (cellular communication network factor 4)
- MXRA8 (matrix remodeling associated 8)
- DCN (decorin)
- EMILIN1 (elastin microfibril interfacer 1)
- PODN (podocan)
- GPNMB (glycoprotein nmb)
- DPT (dermatopontin)
- FBLN5 (fibulin 5)
- FAM180A (family with sequence similarity 180 member A)
- ACKR4 (atypical chemokine receptor 4)
- COL1A1 (collagen type I alpha 1 chain)
- CYBRD1 (cytochrome b reductase 1)
- PLAC9 (placenta associated 9)
- COL8A2 (collagen type VIII alpha 2 chain)
- MMP14 (matrix metallopeptidase 14)
- ASPN (asporin)
- C1S (complement C1s)
- CCL2 (C-C motif chemokine ligand 2)
- CTSK (cathepsin K)
- SERPING1 (serpin family G member 1)
- COL6A2 (collagen type VI alpha 2 chain)
- LUM (lumican)
- EFEMP2 (EGF-like fibulin extracellular matrix protein 2)
- IL1R1 (interleukin 1 receptor type 1)
- HGSNAT (heparan-alpha-glucosaminide N-acetyltransferase)
- ACVRL1 (activin A receptor like type 1)
- ENG (endoglin)
- COX7A1 (cytochrome c oxidase subunit 7A1)
- ANGPTL2 (angiopoietin like 2)
- CTSB (cathepsin B)
- FAP (fibroblast activation protein alpha)
- C1QTNF5 (C1q and TNF related 5)
